Organism: Danio rerio
Source: Gene Ontology annotations
Aspect: biological process
Evidence codes: ISS sequence or structural similarity

Genes annotated directly (2):
- phf2 (PHD finger protein 2): involved in, ISS
- phf8 (PHD finger protein 8): involved in, ISS

GO term: negative regulation of rDNA heterochromatin formation
Any process that decreases the rate, frequency, or extent of ribosomal DNA heterochromatin formation.
Identifier: GO:0061188
Synonyms: negative regulation of ribosomal DNA heterochromatin assembly; negative regulation of ribosomal DNA heterochromatin formation
Parent terms: is a negative regulation of heterochromatin formation; is a regulation of rDNA heterochromatin formation
Regulates: negatively regulates rDNA heterochromatin formation
